Gene list: GOCC_PROTEASE_INHIBITOR_COMPLEX
Species: Homo sapiens
Database: MSigDB 2026.2.Hs, GO cellular component
Description: protease inhibitor complex
Exact source: GO:0097179

Members (12):
CARD16, CASP1, CASP7, KLK8, MMP2, PLAT, PLAU, SERPINA5, SERPINB6, SERPINE1, TIMP2, XIAP
